Organism: Danio rerio
Source: FishEnrichr library Phenotype GeneRIF Predicted zscore
Set type: genes predicted for the term from their co-expression with genes already linked to it

Genes (100):
- actl6a (actin like 6A)
- akap12b (A-kinase anchoring protein 12b)
- alcamb (activated leukocyte cell adhesion molecule b)
- arf1 (ARF GTPase 1)
- bms1 (BMS1 ribosome biogenesis factor)
- cart4 (cocaine- and amphetamine-regulated transcript 4)
- cdh2 (cadherin 2, type 1, N-cadherin (neuronal))
- cdkn1ca (cyclin dependent kinase inhibitor 1Ca)
- cdx1a (caudal type homeobox 1a)
- cdx4 (caudal type homeobox 4)
- cemip2 (cell migration inducing hyaluronidase 2)
- cers2b (ceramide synthase 2b)
- chrd (chordin)
- crabp2b (cellular retinoic acid binding protein 2, b)
- cxcl12b (C-X-C motif chemokine ligand 12b)
- cyp26c1 (cytochrome P450 family 26 subfamily C member 1)
- cyp2aa9 (cytochrome P450, family 2, subfamily AA, polypeptide 9)
- dkk1b (dickkopf WNT signaling pathway inhibitor 1b)
- dld (deltaD)
- dlx2a (distal-less homeobox 2a)
- dlx3b (distal-less homeobox 3b)
- dpy30 (dpy-30 histone methyltransferase complex regulatory subunit)
- e2f7 (E2F transcription factor 7)
- efnb2b (ephrin B2b)
- epha4a (eph receptor A4a)
- ephb4b (eph receptor B4b)
- ewsr1a (EWS RNA binding protein 1a)
- fezf2 (FEZ family zinc finger 2)
- fgf3 (fibroblast growth factor 3)
- fgf4 (fibroblast growth factor 4)
- fgf8a (fibroblast growth factor 8a)
- foxa3 (forkhead box A3)
- foxc1a (forkhead box C1a)
- foxi1 (forkhead box i1)
- frem1b (Fras1 related extracellular matrix 1b)
- fzd7a (frizzled class receptor 7a)
- gar1 (GAR1 ribonucleoprotein)
- gata5 (GATA binding protein 5)
- gata6 (GATA binding protein 6)
- gbx2 (gastrulation brain homeobox 2)
- gli2b (GLI family zinc finger 2b)
- gpc4 (glypican 4)
- greb1 (growth regulating estrogen receptor binding 1)
- gsc (goosecoid)
- her1 (hairy-related 1)
- her8a (hairy-related 8a)
- hes3 (hes family bHLH transcription factor 3)
- hoxb1a (homeobox B1a)
- hoxd4a (homeobox D4a)
- hspb1 (heat shock protein family B (small) member 1)
- igf2bp1 (insulin like growth factor 2 mRNA binding protein 1)
- irx7 (iroquois homeobox 7)
- ism1 (isthmin 1)
- jam3b (junctional adhesion molecule 3b)
- lama1 (laminin subunit alpha 1)
- lamb1a (laminin subunit beta 1a)
- lfng (LFNG O-fucosylpeptide 3-beta-N-acetylglucosaminyltransferase)
- lft1 (lefty1)
- lft2 (lefty2)
- lig3 (DNA ligase 3)
- meis3 (myeloid ecotropic viral integration site 3)
- meox1 (mesenchyme homeobox 1)
- mespba (mesoderm posterior ba)
- msgn1 (mesogenin 1)
- mttp (microsomal triglyceride transfer protein)
- myf5 (myogenic factor 5)
- neurog1 (neurogenin 1)
- nkx1-2a (NK1 homeobox 2a)
- nkx2.4b (NK2 homeobox 4b)
- nkx2.7 (NK2 transcription factor related 7)
- nog1 (noggin 1)
- nom1 (nucleolar protein with MIF4G domain 1)
- nrarpa (NOTCH regulated ankyrin repeat protein a)
- nucleolin (nucleolin multifunctional protein)
- olig4 (oligodendrocyte transcription factor 4)
- otx2a (orthodenticle homeobox 2a)
- pcdh18b (protocadherin 18b)
- pes1 (pescadillo ribosomal biogenesis factor 1)
- prickle1a (prickle homolog 1a)
- qkia (QKI, KH domain containing, RNA binding a)
- rax (retina and anterior neural fold homeobox)
- rbmx (RNA binding motif protein X-linked)
- ripply1 (ripply transcriptional repressor 1)
- sae1 (SUMO1 activating enzyme subunit 1)
- sec31a (SEC31 homolog A, COPII coat complex component)
- serpinh1b (serpin peptidase inhibitor, clade H (heat shock protein 47), member 1b)
- smarca4a (SWI/SNF related BAF chromatin remodeling complex subunit ATPase 4a)
- smo (smoothened, frizzled class receptor)
- snai1a (snail family zinc finger 1a)
- sox32 (SRY-box transcription factor 32)
- ssrp1a (structure specific recognition protein 1a)
- tardbp
- tbx16l (T-box transcription factor 16, like)
- vangl2 (VANGL planar cell polarity protein 2)
- wnt11 (wingless-type MMTV integration site family, member 11)
- wnt3a (wingless-type MMTV integration site family, member 3A)
- wnt5b (wingless-type MMTV integration site family, member 5b)
- yap1 (Yes1 associated transcriptional regulator)
- ybx1 (Y box binding protein 1)
- znfl1 (zinc finger-like gene 1)

Gene set: posterior neural keel
